Organism: Homo sapiens
Source: Enrichr library Rummagene kinases
Set type: gene sets mined from supplementary tables of open-access papers
Resource: https://rummagene.com/

Genes (13):
BAP1, CCND2, CDK4, CDK6, EGFR, FBXW7, MDM2, MET, MYCN, PDGFRA, RPS6, SMARCA4, TERT

Set: PMC5934307-NIHMS947218-supplement-3.xlsx-AA Manual DM Merged Cleaned-seletedGenesAsGliomaDriver DMPK
Study: PMC5934307
